microRNA set: ASZ1
Species: Homo sapiens
Database: miEAA, miRTarBase mature

microRNAs (1):
hsa-miR-221-3p
